Breast_Aar?e10_48genes
Homo sapiens, GeneSigDB

Additional file 6 - Interaction confidence predicted by HEFalMp/Graphle between the core genes in each group (z-score > 2) Core up-regulated genes

Tissue: Breast
Study organism: Human
Platform: APPLERA
Source paper: PMID 20078854, TableS6a1

Genes (21):
RPL7, SOCS3, USP10, TXN, CSTA, TNFSF14, LTF, RPS25, CAMP, PPBP, SNRPE, TOMM7, PLCB3, UBA52, RPL36A, S100A12, DEFA1, ATP5F1E, CASP5, AIF1, RPL6
